Organism: Homo sapiens
Source: Harmonizome dataset GAD Gene-Disease Associations
Set type: disease
Association: gene-disease associations curated from genetic association studies
Measurement: genetic association by data aggregation from genome-wide association and other genetic association studies

Genes (9):
- CCL5 (C-C motif chemokine ligand 5)
- CTLA4 (cytotoxic T-lymphocyte associated protein 4)
- FAS (Fas cell surface death receptor)
- FASLG (Fas ligand)
- IFNG (interferon gamma)
- IL10 (interleukin 10)
- IL1A (interleukin 1 alpha)
- KLRK1 (killer cell lectin like receptor K1)
- TNF (tumor necrosis factor)

Gene list: lymphocytosis; lymphoproliferative disorders
disease cluster belonging to disease group unknown (Genetic Association Database)
